microRNA set: C7orf26
Species: Homo sapiens
Database: miEAA, NPInter mature

microRNAs (1):
hsa-miR-193b-3p
